# MCMBP

Organism: Homo sapiens
Source: Enrichr library BioPlex 2017
Set type: proteins that physically interact with the named protein or belong to its complex
Resource: http://bioplex.hms.harvard.edu/

Genes (15):
- DEFA5 (defensin alpha 5)
- CDK16 (cyclin dependent kinase 16)
- DHX30 (DExH-box helicase 30)
- MCM3 (minichromosome maintenance complex component 3)
- SUV39H1 (SUV39H1 histone lysine methyltransferase)
- DEFA1 (defensin alpha 1)
- DCAF12 (DDB1 and CUL4 associated factor 12)
- TMEM184A (transmembrane protein 184A)
- RABGGTB (Rab geranylgeranyltransferase subunit beta)
- RHPN1 (rhophilin Rho GTPase binding protein 1)
- TAFA3 (TAFA chemokine like family member 3)
- DNAAF8 (dynein axonemal assembly factor 8)
- WDR55 (WD repeat domain 55)
- MCM10 (minichromosome maintenance 10 replication initiation factor)
- C1QTNF2 (C1q and TNF related 2)
